mitotic sister chromatid cohesion centromeric
Homo sapiens, miEAA, miRPathDB GO Biological process mature

microRNAs (3):
hsa-miR-524-5p hsa-miR-520d-5p hsa-miR-342-5p
